# HP_ABNORMAL_ALPHA_GRANULES

Organism: Homo sapiens
Source: MSigDB 2026.2.Hs, Human Phenotype Ontology

Abnormal alpha granules. Defective structure, size or content of alpha granules, platelet organelles that contain several growth factors destined for release during platelet activation at sites of vessel wall injury. [https://orcid.org/0000-0002-7744-1790, PMID:8467233]

Members (7):
- GATA1 (GATA binding protein 1)
- GFI1B (growth factor independent 1B transcriptional repressor)
- IKZF5 (IKAROS family zinc finger 5)
- NBEAL2 (neurobeachin like 2)
- RUNX1 (RUNX family transcription factor 1)
- VIPAS39 (VPS33B interacting protein, apical-basolateral polarity regulator, spe-39 homolog)
- VPS33B (VPS33B late endosome and lysosome associated)

Exact source: HP:0012483
